Gene set: PMC8375304-Table 5.XLSX-Reactome up-regulated-Unnamed 14
Species: Homo sapiens
Database: Enrichr library Rummagene signatures
Study: PMC8375304
Set type: gene sets mined from supplementary tables of open-access papers
Resource: https://rummagene.com/

Labelled up (15):
CCT5 GC H2AC4 H2AC8 HBB HBD RPL6 RPL7 RPL8 RPS25 RPS4X TUBA1A TUBB4B YWHAG YWHAQ
